Organism: Homo sapiens
Source: Enrichr library Rummagene kinases
Set type: gene sets mined from supplementary tables of open-access papers
Resource: https://rummagene.com/

Genes (28):
BDNF, CASTOR2, CASTOR3P, CCN1, CXCL1, CXCL2, CXCL3, DDX50, ELOVL5, EPRS1, ERCC3, FBH1, GTF3C3, GTPBP2, HSP90AB1, HSP90AB3P, IARS2, LONRF2, MCMBP, MRPL3, MTPAP, MYO19, PATL1, PIM1, RAD18,
RHEB, SDCCAG8, TCP11L1

Gene set: PMC10363146-41598 2023 38681 MOESM1 ESM.pdf-402-CSNK2A1P CSNK2A3
Study: PMC10363146
